Organism: Homo sapiens
Source: MSigDB 2026.2.Hs, GO biological process

Members (20):
ADM ARNT BMP2 BMP5 BMP6 CLCN2 DAB2 DGKQ DKK3 EGR1 FFAR3 H6PD HIF1A MC2R NR5A2 POMC POR REST STC2 WNT4

Gene list: GOBP_REGULATION_OF_HORMONE_BIOSYNTHETIC_PROCESS
regulation of hormone biosynthetic process
Exact source: GO:0046885
